Gene set: Golgi to plasma membrane protein transport (GO:0043001)
Species: Drosophila melanogaster
Database: FlyEnrichr library GO Biological Process 2018
Set type: genes annotated to a Gene Ontology biological process

Genes (14):
Arf1, Arfrp1, CG31495, CG5447, CG7083, CG9356, comt, Nsf2, sau, Sec5, Sec6, Sec71, Sys1, wls
